# SNAI3

Organism: Homo sapiens
Source: miEAA, miRTarBase mature

microRNAs (2):
hsa-miR-130b-3p hsa-miR-29b-3p
